Relations of Homo sapiens PRPF6 in curated interaction databases, through Pathway Commons

PRPF6 interacts with AAR2 (BioGRID) [PMID 28515276, 28561026, 33961781]; AARSD1 (IntAct) [PMID 25036637]; ACE2 (BioGRID) [PMID 36057605]; ACIN1 (IntAct/BioGRID) [PMID 22939629, 35709258]; ACTC1 (BioGRID) [PMID 30890647]; AHCYL1 (BioGRID) [PMID 33961781]; ANLN (BioGRID) [PMID 31586073]; AR (BioGRID/HPRD) [PMID 12039962, 35785414]; ARAF (BIND/IntAct/BioGRID/HPRD) [PMID 10848612, 12620389]; ARHGEF4 (BioGRID) [PMID 32203420]; ATF1 (BioGRID) [PMID 29884807, 35271311]; BAG4 (BioGRID) [PMID 34133714]; BAP1 (BioGRID) [PMID 35446349]; BICD2 (BioGRID) [PMID 34133714]; BIRC3 (BioGRID) [PMID 30948266]; BMI1 (IntAct/BioGRID) [PMID 34316702]; BRCA1 (BioGRID) [PMID 26831064]; BRD4 (BioGRID) [PMID 31239290, 32416067]; BSG (IntAct/BioGRID) [PMID 26186194, 28514442, 33961781]; BTF3 (BioGRID) [PMID 33644029]; C11orf52 (BioGRID) [PMID 34079125]; C1orf35 (BioGRID) [PMID 34133714]; C9orf78 (BioGRID) [PMID 35241646, 35271311]; CCDC8 (BioGRID) [PMID 24711643]; CCNF (BioGRID) [PMID 33729478].
PRPF6 interacts with CCT8L2 (BioGRID) [PMID 33961781]; CD2BP2 (IntAct/BioGRID/HPRD) [PMID 10788320, 15840814, 17353931, 22365833, 22939629, 26344197 and 6 more]; CDC5L (IntAct/BioGRID) [PMID 20467437, 29395067]; CENPA (BioGRID) [PMID 34079125]; CEP55 (BioGRID) [PMID 34133714]; CFTR (IntAct) [PMID 36012204]; CHD3 (BioGRID) [PMID 28977666]; CHD4 (BioGRID) [PMID 28977666]; CHMP4B (BioGRID) [PMID 31586073]; CIC (BioGRID) [PMID 29844126]; CIT (BioGRID) [PMID 31586073]; CLK2 (IntAct/BioGRID) [PMID 32707033, 34133714]; COIL (BioGRID) [PMID 34079125]; CPSF6 (BioGRID) [PMID 35271311]; CPSF7 (BioGRID) [PMID 34133714]; CTBP1 (BioGRID) [PMID 34133714]; CTNNB1 (BioGRID) [PMID 16230076, 27684187]; CTTN (BioGRID) [PMID 34133714]; CUL3 (BioGRID) [PMID 35563538]; CUL4A (BioGRID) [PMID 32235678]; CUL7 (BioGRID) [PMID 24711643, 31343991]; CXCR4 (BioGRID) [PMID 33961781]; DCPS (BioGRID) [PMID 29478914]; DDRGK1 (BioGRID) [PMID 32807901]; DDX17 (BioGRID) [PMID 34133714].
PRPF6 interacts with DDX18 (BioGRID) [PMID 22939629]; DDX23 (IntAct/BioGRID) [PMID 26186194, 26344197, 28514442, 33961781, 34079125]; DDX39B (BioGRID) [PMID 35271311]; DDX41 (IntAct) [PMID 25920683]; DEPDC1B (IntAct/BioGRID) [PMID 32203420]; DHX8 (BioGRID) [PMID 34079125]; DLST (IntAct/BioGRID) [PMID 29128334]; DMRTB1 (BioGRID) [PMID 34133714]; DNAJC17 (BioGRID) [PMID 33957083]; DNAJC9 (BioGRID) [PMID 33957083]; DOT1L (BioGRID) [PMID 35850772]; E2F4 (BioGRID) [PMID 35253629]; EAPP (BioGRID) [PMID 28561026, 33961781]; ECT2 (BioGRID) [PMID 31586073]; EED (BioGRID) [PMID 24457600]; EEF1AKMT2 (BioGRID) [PMID 33961781]; EFTUD2 (IntAct/BioGRID/HPRD) [PMID 10788320, 16723661, 26344197, 27173435, 28515276, 33961781 and 1 more]; EHMT2 (BioGRID) [PMID 34133714]; EIF4A3 (BioGRID) [PMID 22939629]; ELOA (BioGRID) [PMID 33298525]; EMC1 (BioGRID) [PMID 27342126]; EMC9 (BioGRID) [PMID 35271311]; EMD (BioGRID) [PMID 34079125]; EP300 (BioGRID) [PMID 33742100]; ESR1 (BioGRID/HPRD) [PMID 12039962, 23403292].
PRPF6 interacts with EWSR1 (BioGRID) [PMID 29884807]; EXOSC7 (BioGRID) [PMID 34133714]; EXOSC8 (BioGRID) [PMID 34133714]; EZH2 (BioGRID) [PMID 36517590]; FANCD2 (BioGRID) [PMID 31180492]; FBXW7 (BioGRID) [PMID 33658012]; FGF11 (BioGRID) [PMID 28027390]; FHIT (BioGRID) [PMID 34133714]; FOXA1 (BioGRID) [PMID 27926873]; FUS (BioGRID) [PMID 29884807, 35271311]; FXR2 (BioGRID) [PMID 34133714]; FYN (IntAct/BioGRID) [PMID 31980649]; FZR1 (BioGRID) [PMID 33306668]; GABARAP (IntAct) [PMID 20562859]; GABARAPL2 (IntAct) [PMID 20562859]; GATA4 (BioGRID) [PMID 35182466]; GCFC2 (IntAct/BioGRID) [PMID 26186194, 28514442, 33961781]; GIGYF2 (BioGRID) [PMID 20696395]; GPR156 (IntAct/BioGRID) [PMID 28514442, 33961781]; H2AC4 (BioGRID) [PMID 27248496]; H2AC8 (BioGRID) [PMID 27248496]; H2BC3 (BioGRID) [PMID 27248496]; H4C1 (BioGRID) [PMID 27248496, 30804502]; H4C11 (BioGRID) [PMID 27248496, 30804502]; H4C12 (BioGRID) [PMID 27248496, 30804502].
PRPF6 interacts with H4C13 (BioGRID) [PMID 27248496, 30804502]; H4C14 (BioGRID) [PMID 27248496, 30804502]; H4C15 (BioGRID) [PMID 27248496, 30804502]; H4C16 (BioGRID) [PMID 27248496, 30804502]; H4C2 (BioGRID) [PMID 27248496, 30804502]; H4C3 (BioGRID) [PMID 27248496, 30804502]; H4C4 (BioGRID) [PMID 27248496, 30804502]; H4C5 (BioGRID) [PMID 27248496, 30804502]; H4C6 (BioGRID) [PMID 27248496, 30804502]; H4C8 (BioGRID) [PMID 27248496, 30804502]; H4C9 (BioGRID) [PMID 27248496, 30804502]; HAPSTR1 (BioGRID) [PMID 35776542]; HDAC11 (IntAct/BioGRID) [PMID 23752268]; HDLBP (BioGRID) [PMID 36244648]; HEXIM1 (BioGRID) [PMID 29845934]; HIF1A (BioGRID) [PMID 27320910]; HNF4A (BIND) [PMID 14988562]; HNRNPCL2 (BioGRID) [PMID 33961781]; HNRNPLL (BioGRID) [PMID 34133714]; HNRNPM (BioGRID) [PMID 22939629]; HOOK1 (BioGRID) [PMID 34133714]; HSPA8 (BioGRID) [PMID 32687490]; IDH3A (BioGRID) [PMID 34133714]; IK (IntAct/BioGRID) [PMID 22365833]; IL17F (BioGRID) [PMID 33961781].
PRPF6 interacts with JAK3 (IntAct/BioGRID) [PMID 32707033]; JUN (IntAct) [PMID 25609649]; KDF1 (BioGRID) [PMID 32239614]; KIAA1143 (IntAct/BioGRID) [PMID 28514442, 33961781]; KIF14 (BioGRID) [PMID 31586073]; KIF20A (BioGRID) [PMID 31586073]; KIF21B (IntAct/BioGRID) [PMID 26496610]; KIF23 (BioGRID) [PMID 31586073]; KIF24 (BioGRID) [PMID 34133714]; KRT31 (BioGRID) [PMID 34133714]; L1TD1 (IntAct) [PMID 25702638]; LARP4 (BioGRID) [PMID 34133714]; LARP7 (BioGRID) [PMID 29845934]; LGI1 (BioGRID) [PMID 33961781]; LIN28A (IntAct) [PMID 34816099]; LMNA (BioGRID) [PMID 25948554, 34133714]; LRRK2 (IntAct) [PMID 24725412, 31046837]; LSM1 (BioGRID) [PMID 29395067]; LSM2 (BioGRID) [PMID 29395067]; LSM3 (BioGRID) [PMID 33961781]; LSM4 (BioGRID) [PMID 29395067, 33961781]; LSM5 (BioGRID) [PMID 33961781]; LSM6 (BioGRID) [PMID 33961781]; LSM7 (BioGRID) [PMID 33961781]; LUC7L2 (BioGRID) [PMID 26344197].
PRPF6 interacts with MAGEA9 (BioGRID) [PMID 33961781]; MAGEA9B (BioGRID) [PMID 33961781]; MALAT1 (BioGRID) [PMID 28973437]; MAP1LC3A (IntAct) [PMID 20562859]; MATR3 (BioGRID) [PMID 29511296]; MDM2 (IntAct) [PMID 20195357]; MEN1 (BioGRID) [PMID 35850772]; MEPCE (BioGRID) [PMID 17643375]; MEX3C (BioGRID) [PMID 26471122]; MLF2 (IntAct) [PMID 25036637]; MMS19 (BioGRID) [PMID 22678362]; MRPL1 (BioGRID) [PMID 34133714]; MRPL44 (BioGRID) [PMID 34133714]; MRPS11 (BioGRID) [PMID 34133714]; MYC (IntAct/BioGRID) [PMID 17314511, 17353931, 21150319, 29467282, 35013218, 36424410]; MYCN (BioGRID) [PMID 35013218]; NCBP1 (IntAct) [PMID 32960270]; NCBP2 (IntAct) [PMID 32960270]; NCBP3 (IntAct) [PMID 32960270]; NCSTN (BioGRID) [PMID 22939629]; NHLRC2 (BioGRID) [PMID 31594818]; NIN (BioGRID) [PMID 34133714]; NLRP12 (IntAct) [PMID 32226298]; NME1 (BioGRID) [PMID 34133714]; NOP56 (BioGRID) [PMID 34079125].
PRPF6 interacts with NOTCH1 (IntAct/BioGRID) [PMID 23022380]; NPM1 (BioGRID) [PMID 22939629]; NR2C2 (BioGRID) [PMID 30463901]; NR3C1 (HPRD) [PMID 12039962]; NTRK1 (BioGRID) [PMID 25921289]; NUP43 (BioGRID) [PMID 37689310]; NUPR1 (BioGRID) [PMID 32780723]; OBSL1 (BioGRID) [PMID 24711643]; ODF2 (IntAct) [PMID 35709258]; P3H1 (IntAct) [PMID 35709258]; PARP1 (BioGRID) [PMID 34079125]; PASK (BioGRID) [PMID 24778252]; PCBP1 (BioGRID) [PMID 27684187]; PCM1 (BioGRID) [PMID 34133714]; PDHA1 (IntAct/BioGRID) [PMID 29128334]; PDS5A (BioGRID) [PMID 31010829]; PDZD8 (BioGRID) [PMID 35271311]; PGK1 (BioGRID) [PMID 35271311]; PHF5A (BioGRID) [PMID 34133714]; PHLDA3 (IntAct) [PMID 17353931]; PIH1D1 (BioGRID) [PMID 28515276]; PLEKHA4 (BioGRID) [PMID 31091453]; POLR1E (BioGRID) [PMID 34079125]; POLR1G (BioGRID) [PMID 34079125]; PPIE (BioGRID) [PMID 34133714].
PRPF6 interacts with PPP1CA (BioGRID) [PMID 29669786]; PRC1 (BioGRID) [PMID 31586073]; PRKN (BioGRID) [PMID 24244333, 35256949, 35509820]; PRMT1 (BioGRID) [PMID 34728620]; PRP4K (IntAct/BioGRID) [PMID 23602568, 35271311]; PRPF19 (BioGRID) [PMID 22939629, 26344197]; PRPF3 (IntAct/BioGRID) [PMID 16723661, 22939629, 26344197, 28514442, 33961781]; PRPF31 (IntAct/BioGRID) [PMID 16723661, 22365833, 22939629, 26344197, 33961781]; PRPF4 (IntAct/BioGRID) [PMID 19615732, 26344197, 26496610, 28514442, 33961781]; PRPF8 (IntAct/BioGRID) [PMID 10788320, 16723661, 22939629, 26344197, 27173435, 28515276 and 2 more]; PSMA5 (BioGRID) [PMID 34831298]; PSMD2 (IntAct) [PMID 25036637]; PTGES3L-AARSD1 (IntAct) [PMID 25036637]; QKI (BioGRID) [PMID 34133714]; RAB4B (IntAct/BioGRID) [PMID 26496610]; RAD18 (BioGRID) [PMID 31076518]; RAD51B (BioGRID) [PMID 33961781]; RAF1 (BioGRID) [PMID 10848612, 36244648]; RANBP9 (BioGRID) [PMID 35833506]; RARA (BioGRID) [PMID 22939629]; RBM14 (BioGRID) [PMID 22939629]; RBM15 (IntAct) [PMID 35709258]; RBM22 (BioGRID) [PMID 34133714]; RBM39 (BioGRID) [PMID 28302793, 35271311]; RBM42 (IntAct/BioGRID) [PMID 28514442, 35271311].
PRPF6 interacts with RBPMS (BioGRID) [PMID 34133714]; RC3H1 (BioGRID) [PMID 26170170]; RCHY1 (BioGRID) [PMID 34091597]; RET (BioGRID) [PMID 34133714]; RFXANK (BioGRID) [PMID 33961781]; RIOK1 (IntAct/BioGRID) [PMID 27173435]; RNF113A (BioGRID) [PMID 35819319]; RNF169 (IntAct) [PMID 21252943]; RNPS1 (IntAct/BioGRID) [PMID 17353931, 26496610]; RNU11 (BioGRID) [PMID 15146077]; RNU12 (BioGRID) [PMID 15146077]; RPA1 (BioGRID) [PMID 24332808]; RPA2 (BioGRID) [PMID 24332808]; RPA3 (BioGRID) [PMID 24332808]; RPL31 (BioGRID) [PMID 34079125]; RPL36AL (BioGRID) [PMID 34133714]; RPS13 (BioGRID) [PMID 22939629]; RPS24 (BioGRID) [PMID 22939629, 34079125]; RRP1B (IntAct) [PMID 20926688]; RTCB (BioGRID) [PMID 35271311]; RYBP (BioGRID) [PMID 34133714]; SAP18 (BioGRID) [PMID 22939629]; SART1 (IntAct/BioGRID) [PMID 16723661, 22939629, 26344197, 33961781]; SCARB2 (IntAct/BioGRID) [PMID 30833792]; SCARNA22 (BioGRID) [PMID 22751105].
PRPF6 interacts with SCYL1 (IntAct/BioGRID) [PMID 32707033]; SENP3 (BioGRID) [PMID 33961781]; SF1 (IntAct) [PMID 26420826]; SF3A1 (BioGRID) [PMID 26344197, 35271311]; SF3A2 (IntAct/BioGRID) [PMID 17332742, 35271311]; SF3A3 (BioGRID) [PMID 26344197]; SF3B1 (BioGRID) [PMID 35271311]; SF3B3 (BioGRID) [PMID 22939629]; SF3B4 (BioGRID) [PMID 34133714]; SIRT6 (BioGRID) [PMID 34244565]; SIRT7 (BioGRID) [PMID 22586326]; SLX4 (BioGRID) [PMID 37071664]; SMARCA2 (IntAct/DIP/BioGRID/HPRD) [PMID 16341228]; SMC1A (BioGRID) [PMID 31010829]; SMC3 (BioGRID) [PMID 31010829]; SMU1 (IntAct/BioGRID) [PMID 27173435]; SNAI1 (BioGRID) [PMID 29331416]; SNCA (BioGRID) [PMID 36634849]; SNIP1 (BioGRID) [PMID 30404004]; SNRK (IntAct/BioGRID) [PMID 32707033]; SNRNP200 (IntAct/BioGRID) [PMID 10788320, 16723661, 22939629, 26344197, 27173435]; SNRNP40 (IntAct/BioGRID/HPRD) [PMID 10788320, 17353931, 26186194, 28514442, 33961781, 35271311 and 1 more]; SNRNP48 (BioGRID) [PMID 34133714]; SNRNP70 (BioGRID) [PMID 29802200, 34133714]; SNRPA (BioGRID) [PMID 26344197, 34133714, 35271311].
PRPF6 interacts with SNRPA1 (BioGRID) [PMID 22939629]; SNRPB (IntAct/BioGRID) [PMID 17353931, 33961781, 35271311]; SNRPB2 (BioGRID) [PMID 35271311]; SNRPC (BioGRID) [PMID 35271311]; SNRPD1 (BioGRID) [PMID 22939629, 26344197]; SNRPD2 (BioGRID) [PMID 22939629, 26344197, 35271311]; SNRPD3 (BioGRID) [PMID 22939629, 33961781]; SNRPE (IntAct/BioGRID) [PMID 28514442, 33961781]; SNRPF (IntAct/BioGRID) [PMID 28514442, 33961781, 34133714, 35271311]; SNRPG (BioGRID) [PMID 28514442, 33961781]; SNRPGP15 (IntAct) [PMID 28514442]; SNRPN (IntAct/BioGRID) [PMID 28514442, 33961781]; SNU13 (BioGRID) [PMID 22939629]; SNW1 (IntAct/BioGRID) [PMID 20467437]; SON (BioGRID) [PMID 22939629]; SRPK2 (IntAct/BioGRID) [PMID 32707033]; SRPK3 (IntAct/BioGRID) [PMID 32707033]; SRRM2 (IntAct/BioGRID) [PMID 22365833, 22939629]; SRSF2 (BioGRID) [PMID 34133714]; SRSF5 (BioGRID) [PMID 22939629]; SRSF7 (BioGRID) [PMID 22939629]; SRSF8 (BioGRID) [PMID 34133714]; SSRP1 (BioGRID) [PMID 35271311]; STAG2 (BioGRID) [PMID 31010829]; STIP1 (BioGRID) [PMID 33239621].
PRPF6 interacts with SUMO2 (BioGRID) [PMID 32786267]; SUN2 (BioGRID) [PMID 34133714]; SUPT16H (BioGRID) [PMID 22939629]; TADA2A (BioGRID) [PMID 20508642]; TAF15 (BioGRID) [PMID 29884807]; TBX5 (BioGRID) [PMID 35182466]; TFIP11 (BioGRID) [PMID 34133714]; THOC1 (BioGRID) [PMID 34133714]; THRAP3 (BioGRID) [PMID 22939629]; TIMM44 (BioGRID) [PMID 10848612]; TIPARP (BioGRID) [PMID 35439318]; TOP1 (BioGRID) [PMID 35271311]; TPBG (BioGRID) [PMID 22939629]; TRA2A (BioGRID) [PMID 22939629]; TRAK1 (BioGRID) [PMID 34133714]; TRIM25 (BioGRID) [PMID 29117863]; TRIM28 (BioGRID) [PMID 29955894]; TRIM3 (BioGRID) [PMID 30542119]; TRIM67 (BioGRID) [PMID 36215168]; TRMT1L (BioGRID) [PMID 34133714]; TSNAXIP1 (BioGRID) [PMID 34133714]; TSSC4 (IntAct/BioGRID) [PMID 26186194, 28514442, 28561026, 33961781]; TXNL4A (IntAct/BioGRID) [PMID 16723661, 28514442, 33961781]; TXNL4B (BioGRID/HPRD) [PMID 15161931]; U2AF1 (BioGRID) [PMID 22939629].
PRPF6 interacts with U2AF2 (BioGRID) [PMID 22939629, 35271311]; U2SURP (BioGRID) [PMID 35271311]; UBE2I (BioGRID) [PMID 34133714]; UFL1 (BioGRID) [PMID 32807901]; USO1 (BioGRID) [PMID 34133714]; USP39 (IntAct/BioGRID) [PMID 19615732, 35627203]; VIM (BioGRID) [PMID 34133714]; VIRMA (IntAct/BioGRID) [PMID 29507755, 35709258]; VPS28 (BioGRID) [PMID 33961781]; WDR5 (BioGRID) [PMID 33022573]; WDR77 (BioGRID) [PMID 28977470]; WWP2 (BioGRID) [PMID 31048545]; YWHAB (BioGRID) [PMID 10848612]; ZC3H18 (BioGRID) [PMID 29298432]; ZGPAT (BioGRID) [PMID 28878014]; ZNF326 (BioGRID) [PMID 22939629]; ZNF330 (BioGRID) [PMID 34079125]; ZNF746 (BioGRID) [PMID 25315684]; ZNHIT2 (BioGRID) [PMID 28561026]; ZRANB1 (BioGRID) [PMID 35944360]; ZRSR2 (BioGRID) [PMID 34133714].
PRPF6 is in a complex with ACIN1 (CORUM) [PMID 12226669]; ALYREF (CORUM) [PMID 11991638, 12226669]; AQR (CORUM) [PMID 11991638, 12226669]; BCAS2 (CORUM) [PMID 12226669]; BUD13 (CORUM) [PMID 12226669]; BUD31 (CORUM) [PMID 12226669]; CACTIN (CORUM) [PMID 11991638, 12226669]; CD2BP2 (CORUM) [PMID 12226669]; CDC40 (CORUM) [PMID 11991638, 12226669]; CDC5L (CORUM) [PMID 11991638, 12226669]; CDK12 (CORUM) [PMID 12226669]; CFAP20 (CORUM) [PMID 12226669]; CIRBP (CORUM) [PMID 12226669]; CPSF6 (CORUM) [PMID 12226669]; CRNKL1 (CORUM) [PMID 11991638, 12226669]; CTNNBL1 (CORUM) [PMID 12226669]; CWC15 (CORUM) [PMID 11991638, 12226669]; CWC22 (CORUM) [PMID 11991638, 12226669]; CWC27 (CORUM) [PMID 11991638]; DDX17 (CORUM) [PMID 12226669]; DDX23 (IntAct/CORUM) [PMID 11991638, 12226669, 14681455, 26912367, 30765414, 30975767]; DDX39B (CORUM) [PMID 12226669]; DDX3X (CORUM) [PMID 12226669]; DDX41 (CORUM) [PMID 11991638, 12226669]; DDX46 (CORUM) [PMID 12226669].
PRPF6 is in a complex with DDX5 (CORUM) [PMID 11991638, 12226669]; DHX15 (CORUM) [PMID 12226669]; DHX16 (CORUM) [PMID 12226669]; DHX35 (CORUM) [PMID 11991638]; DHX38 (CORUM) [PMID 11991638, 12226669]; DHX8 (CORUM) [PMID 11991638, 12226669]; DHX9 (CORUM) [PMID 12226669]; DNAJC8 (CORUM) [PMID 12226669]; EFTUD2 (IntAct/CORUM) [PMID 11991638, 12226669, 14681455, 26912367, 30765414, 30975767]; EIF4A3 (CORUM) [PMID 11991638, 12226669]; ESS2 (CORUM) [PMID 11991638, 12226669]; FRG1 (CORUM) [PMID 11991638]; GPATCH1 (CORUM) [PMID 11991638]; HNRNPA1 (CORUM) [PMID 11991638]; HNRNPA2B1 (CORUM) [PMID 11991638]; HNRNPA3 (CORUM) [PMID 11991638]; HNRNPC (CORUM) [PMID 11991638]; HNRNPF (CORUM) [PMID 11991638]; HNRNPH1 (CORUM) [PMID 11991638]; HNRNPK (CORUM) [PMID 11991638]; HNRNPM (CORUM) [PMID 11991638]; HNRNPR (CORUM) [PMID 11991638]; HNRNPU (CORUM) [PMID 11991638]; HTATSF1 (CORUM) [PMID 12226669]; IGF2BP3 (CORUM) [PMID 12226669].
PRPF6 is in a complex with IK (CORUM) [PMID 12226669]; ISY1 (CORUM) [PMID 11991638, 12226669]; LSM2 (IntAct/CORUM) [PMID 11991638, 12226669, 14681455, 26912367, 30765414, 30975767]; LSM3 (IntAct/CORUM) [PMID 11991638, 12226669, 14681455, 26912367, 30765414, 30975767]; LSM4 (IntAct/CORUM) [PMID 12226669, 14681455, 26912367, 30765414, 30975767]; LSM5 (IntAct) [PMID 14681455, 26912367, 30765414, 30975767]; LSM6 (IntAct/CORUM) [PMID 12226669, 14681455, 26912367, 30765414, 30975767]; LSM7 (IntAct/CORUM) [PMID 12226669, 14681455, 26912367, 30765414, 30975767]; LSM8 (IntAct) [PMID 14681455, 26912367, 30765414, 30975767]; LUC7L3 (CORUM) [PMID 12226669]; MAGOH (CORUM) [PMID 11991638, 12226669]; MFAP1 (CORUM) [PMID 12226669]; MOV10 (CORUM) [PMID 12226669]; MTREX (CORUM) [PMID 11991638, 12226669]; NCBP1 (CORUM) [PMID 12226669]; NCBP2 (CORUM) [PMID 12226669]; NUDT21 (CORUM) [PMID 12226669]; PABPC1 (CORUM) [PMID 11991638, 12226669]; PAXBP1 (CORUM) [PMID 12226669]; PLRG1 (CORUM) [PMID 11991638, 12226669]; PNN (CORUM) [PMID 11991638]; PPIE (CORUM) [PMID 11991638, 12226669]; PPIH (CORUM) [PMID 12226669]; PPIL1 (CORUM) [PMID 11991638, 12226669]; PPIL2 (CORUM) [PMID 12226669].
PRPF6 is in a complex with PPIL3 (CORUM) [PMID 11991638, 12226669]; PPM1G (CORUM) [PMID 12226669]; PPWD1 (CORUM) [PMID 11991638, 12226669]; PRP4K (CORUM) [PMID 11991638, 12226669]; PRPF18 (CORUM) [PMID 12226669]; PRPF19 (CORUM) [PMID 11991638, 12226669]; PRPF3 (CORUM) [PMID 12226669]; PRPF31 (IntAct/CORUM) [PMID 12226669, 14681455, 26912367, 30765414, 30975767]; PRPF4 (IntAct/CORUM) [PMID 12226669, 14681455, 26912367, 30765414, 30975767]; PRPF40A (CORUM) [PMID 12226669]; PRPF8 (IntAct/CORUM) [PMID 11991638, 12226669, 14681455, 26912367, 30765414, 30975767]; PUF60 (CORUM) [PMID 12226669]; RALY (CORUM) [PMID 11991638]; RBM15 (CORUM) [PMID 12226669]; RBM17 (CORUM) [PMID 12226669]; RBM22 (CORUM) [PMID 11991638, 12226669]; RBM25 (CORUM) [PMID 12226669]; RBM39 (CORUM) [PMID 12226669]; RBM42 (IntAct) [PMID 14681455, 26912367, 30765414, 30975767]; RBM8A (CORUM) [PMID 11991638, 12226669]; RBMX (CORUM) [PMID 11991638]; RNPS1 (CORUM) [PMID 12226669]; SART1 (IntAct/CORUM) [PMID 11991638, 12226669, 14681455, 26912367, 30765414, 30975767]; SF1 (CORUM) [PMID 12226669]; SF3A1 (CORUM) [PMID 11991638, 12226669].
PRPF6 is in a complex with SF3A2 (CORUM) [PMID 11991638, 12226669]; SF3A3 (CORUM) [PMID 11991638, 12226669]; SF3B1 (CORUM) [PMID 11991638, 12226669]; SF3B2 (CORUM) [PMID 11991638, 12226669]; SF3B3 (CORUM) [PMID 11991638, 12226669]; SF3B4 (CORUM) [PMID 12226669]; SF3B6 (CORUM) [PMID 12226669]; SLU7 (CORUM) [PMID 11991638, 12226669]; SMNDC1 (CORUM) [PMID 12226669]; SMU1 (CORUM) [PMID 12226669]; SNRNP200 (IntAct/CORUM) [PMID 11991638, 12226669, 14681455, 26912367, 30765414, 30975767]; SNRNP27 (IntAct/CORUM) [PMID 12226669, 14681455, 26912367, 30765414, 30975767]; SNRNP40 (IntAct/CORUM) [PMID 11991638, 12226669, 14681455, 26912367, 30765414, 30975767]; SNRNP70 (CORUM) [PMID 12226669]; SNRPA (IntAct/CORUM) [PMID 12226669, 14681455, 26912367, 30765414, 30975767]; SNRPA1 (CORUM) [PMID 11991638, 12226669]; SNRPB (IntAct/CORUM) [PMID 11991638, 12226669, 14681455, 26912367, 30765414, 30975767]; SNRPB2 (CORUM) [PMID 11991638, 12226669]; SNRPC (CORUM) [PMID 12226669]; SNRPD1 (IntAct/CORUM) [PMID 11991638, 12226669, 14681455, 26912367, 30765414, 30975767]; SNRPD2 (IntAct/CORUM) [PMID 11991638, 12226669, 14681455, 26912367, 30765414, 30975767]; SNRPD3 (IntAct/CORUM) [PMID 11991638, 12226669, 14681455, 26912367, 30765414, 30975767]; SNRPE (IntAct/CORUM) [PMID 11991638, 12226669, 14681455, 26912367, 30765414, 30975767]; SNRPF (IntAct/CORUM) [PMID 11991638, 12226669, 14681455, 26912367, 30765414, 30975767]; SNRPG (IntAct/CORUM) [PMID 11991638, 12226669, 14681455, 26912367, 30765414, 30975767].
PRPF6 is in a complex with SNU13 (IntAct/CORUM) [PMID 12226669, 14681455, 26912367, 30765414, 30975767]; SNW1 (CORUM) [PMID 11991638, 12226669]; SPEN (CORUM) [PMID 12226669]; SRRM1 (CORUM) [PMID 11991638, 12226669]; SRRM2 (CORUM) [PMID 11991638, 12226669]; SRRT (CORUM) [PMID 12226669]; SRSF1 (CORUM) [PMID 11991638, 12226669]; SRSF11 (CORUM) [PMID 12226669]; SRSF2 (CORUM) [PMID 12226669]; SRSF3 (CORUM) [PMID 12226669]; SRSF4 (CORUM) [PMID 12226669]; SRSF5 (CORUM) [PMID 12226669]; SRSF6 (CORUM) [PMID 12226669]; SRSF7 (CORUM) [PMID 12226669]; SRSF9 (CORUM) [PMID 12226669]; SYF2 (CORUM) [PMID 11991638, 12226669]; SYNCRIP (CORUM) [PMID 11991638]; TCERG1 (CORUM) [PMID 12226669]; TFIP11 (CORUM) [PMID 11991638, 12226669]; THOC1 (CORUM) [PMID 12226669]; THOC2 (CORUM) [PMID 12226669]; THOC3 (CORUM) [PMID 12226669]; THOC5 (CORUM) [PMID 12226669]; THOC6 (CORUM) [PMID 12226669]; THOC7 (CORUM) [PMID 12226669].
PRPF6 is in a complex with TRA2B (CORUM) [PMID 12226669]; TRIR (CORUM) [PMID 12226669]; TXNL4A (IntAct/CORUM) [PMID 12226669, 14681455, 26912367, 30765414, 30975767]; U2AF1 (CORUM) [PMID 11991638, 12226669]; U2AF2 (CORUM) [PMID 12226669]; U2SURP (CORUM) [PMID 12226669]; USP39 (IntAct/CORUM) [PMID 12226669, 14681455, 26912367, 30765414, 30975767]; VIRMA (CORUM) [PMID 12226669]; WBP11 (CORUM) [PMID 12226669]; WDR83 (CORUM) [PMID 11991638]; WTAP (CORUM) [PMID 12226669]; XAB2 (CORUM) [PMID 11991638, 12226669]; ZCCHC8 (CORUM) [PMID 11991638]; ZNF207 (CORUM) [PMID 12226669].